RGMA (Homo sapiens): relations recorded in curated interaction databases

RGMA interacts with ANO3 (IntAct/BioGRID) [PMID 26496610]; BDP1 (IntAct/BioGRID) [PMID 26496610]; BMP2 (IntAct/DIP) [PMID 25938661]; CLK4 (IntAct/BioGRID) [PMID 26496610]; ELOB (IntAct/BioGRID) [PMID 26496610]; HIPK2 (IntAct/BioGRID) [PMID 26496610]; NBEAL1 (IntAct/BioGRID) [PMID 26496610]; NCOR2 (IntAct/BioGRID) [PMID 26496610]; PPHLN1 (IntAct/BioGRID) [PMID 26496610]; PPP1R16A (IntAct/BioGRID/HPRD) [PMID 16169070]; RPTOR (BioGRID) [PMID 25940091]; SAMD4B (IntAct/BioGRID) [PMID 26496610]; SGSM2 (IntAct/BioGRID/HPRD) [PMID 16169070]; SPICE1 (IntAct/BioGRID) [PMID 26496610]; TERF2IP (IntAct/BioGRID) [PMID 21044950]; TOP3B (BioGRID) [PMID 35748872]; TP53BP2 (BioGRID) [PMID 32296183]; TXNIP (IntAct/BioGRID) [PMID 26496610].